regulation of dopamine receptor signaling pathway
Danio rerio, FishEnrichr library Phenotype GeneRIF Predicted zscore

Set type: genes predicted for the term from their co-expression with genes already linked to it

Genes (90):
- actl6a (actin like 6A)
- ajuba (ajuba LIM protein)
- akap12b (A-kinase anchoring protein 12b)
- alcamb (activated leukocyte cell adhesion molecule b)
- apela (apelin receptor early endogenous ligand)
- arf1 (ARF GTPase 1)
- bms1 (BMS1 ribosome biogenesis factor)
- ccnd1 (cyclin D1)
- cdc25b (cell division cycle 25B)
- cdc6 (cell division cycle 6 homolog (S. cerevisiae))
- cdk2 (cyclin dependent kinase 2)
- cdkn1ca (cyclin dependent kinase inhibitor 1Ca)
- cdt1 (chromatin licensing and DNA replication factor 1)
- cdx4 (caudal type homeobox 4)
- ctcf (CCCTC-binding factor (zinc finger protein))
- ctnna1 (catenin alpha 1)
- cyp26a1 (cytochrome P450 family 26 subfamily A member 1)
- ddx39ab (DExD-box helicase 39Ab)
- dtl (denticleless E3 ubiquitin protein ligase adapter)
- dvl2 (dishevelled segment polarity protein 2)
- efnb2b (ephrin B2b)
- elavl1a (ELAV like RNA binding protein 1a)
- elovl4b (ELOVL fatty acid elongase 4b)
- esco2 (establishment of sister chromatid cohesion N-acetyltransferase 2)
- etv4 (ETS variant transcription factor 4)
- ewsr1a (EWS RNA binding protein 1a)
- ezh2 (enhancer of zeste 2 polycomb repressive complex 2 subunit)
- fbl (fibrillarin rRNA 2'-O-methyltransferase)
- fgfr1a (fibroblast growth factor receptor 1a)
- fzd7a (frizzled class receptor 7a)
- fzd7b (frizzled class receptor 7b)
- gar1 (GAR1 ribonucleoprotein)
- gatd3l (glutamine amidotransferase class 1 domain containing 3, like)
- gpc4 (glypican 4)
- gsc (goosecoid)
- gspt1l (G1 to S phase transition 1, like)
- hcfc1a (host cell factor C1a)
- hdac1 (histone deacetylase 1)
- her1 (hairy-related 1)
- her8a (hairy-related 8a)
- hes3 (hes family bHLH transcription factor 3)
- id1 (inhibitor of DNA binding 1, HLH protein)
- igf2bp1 (insulin like growth factor 2 mRNA binding protein 1)
- lfng (LFNG O-fucosylpeptide 3-beta-N-acetylglucosaminyltransferase)
- lft1 (lefty1)
- metap2b (methionyl aminopeptidase 2b)
- ncapd2 (non-SMC condensin I complex, subunit D2)
- ncaph (non-SMC condensin I complex, subunit H)
- ndrg1b (N-myc downstream regulated 1b)
- nog1 (noggin 1)
- nucleolin (nucleolin multifunctional protein)
- nusap1 (nucleolar and spindle associated protein 1)
- opn1lw1 (opsin 1 (cone pigments), long-wave-sensitive, 1)
- panx1a (pannexin 1a)
- pard6gb (par-6 family cell polarity regulator gamma b)
- pou5f3 (POU domain, class 5, transcription factor 3)
- prim1 (DNA primase subunit 1)
- pwp2h (PWP2 small subunit processome component)
- rac1a (Rac family small GTPase 1a)
- racgap1 (Rac GTPase activating protein 1)
- rad21a (RAD21 cohesin complex component a)
- rarab (retinoic acid receptor, alpha b)
- rax (retina and anterior neural fold homeobox)
- rbmx (RNA binding motif protein X-linked)
- ror2 (receptor tyrosine kinase-like orphan receptor 2)
- ruvbl2 (RuvB-like AAA ATPase 2)
- ryk (receptor like tyrosine kinase)
- sae1 (SUMO1 activating enzyme subunit 1)
- sall4 (spalt-like transcription factor 4)
- selenoh (selenoprotein H)
- six3b (SIX homeobox 3b)
- smad5 (SMAD family member 5)
- smarca4a (SWI/SNF related BAF chromatin remodeling complex subunit ATPase 4a)
- smarcc1a (SWI/SNF related BAF chromatin remodeling complex subunit C1a)
- smo (smoothened, frizzled class receptor)
- snai1a (snail family zinc finger 1a)
- snu13b (SNU13 homolog, small nuclear ribonucleoprotein b (U4/U6.U5))
- sox11b (SRY-box transcription factor 11b)
- ssrp1a (structure specific recognition protein 1a)
- tbx16 (T-box transcription factor 16)
- tdgf1 (teratocarcinoma-derived growth factor 1)
- tp53 (tumor protein p53)
- ttk (ttk protein kinase)
- uhrf1 (ubiquitin-like with PHD and ring finger domains 1)
- unga (uracil DNA glycosylase a)
- vangl2 (VANGL planar cell polarity protein 2)
- wls (Wnt ligand secretion mediator)
- wnt5b (wingless-type MMTV integration site family, member 5b)
- yap1 (Yes1 associated transcriptional regulator)
- ybx1 (Y box binding protein 1)
